Cornelia de Lange syndrome 4
Mus musculus, Alliance of Genome Resources disease annotations

A Cornelia de Lange syndrome that has material basis in heterozygous mutation in the RAD21 gene, which encodes a component of the cohesin complex, on chromosome 8q24.

Identifier: DOID:0080508
Synonyms: CDLS4; Cornelia de Lange syndrome 4 with or without midline brain defects
Parent terms: is a autosomal dominant disease; is a Cornelia de Lange syndrome
Evidence codes: IEA electronic annotation

Associated genes (2):
- Rad21l (RAD21-like (S. pombe)): implicated via orthology, IEA based on vtd (Dme)
- Rad21 (RAD21 cohesin complex component): implicated via orthology, IEA based on RAD21 (Hsa), vtd (Dme)
